Organism: Homo sapiens
Source: DisGeNET, all sources
Class: Mental or Behavioral Dysfunction

Score below 0.1, mostly text-mined (16):
- MCIDAS (multiciliate differentiation and DNA synthesis associated cell cycle protein)
- APOE (apolipoprotein E)
- CSF2 (colony stimulating factor 2)
- LAMC2 (laminin subunit gamma 2)
- RUNX1T1 (RUNX1 partner transcriptional co-repressor 1)
- CDR1 (cerebellar degeneration related 1)
- AKR1C4 (aldo-keto reductase family 1 member C4)
- ATM (ATM serine/threonine kinase)
- ATR (ATR checkpoint kinase)
- ACE (angiotensin I converting enzyme)
- DRD3 (dopamine receptor D3)
- MDM4 (MDM4 regulator of p53)
- MIF (macrophage migration inhibitory factor)
- TRBV20OR9-2 (T cell receptor beta variable 20/OR9-2 (non-functional))
- CDR3 (Cerebellar degeneration-related autoantigen-3)
- MIF-AS1 (MIF antisense RNA 1)

Disease: Mild dementia
UMLS: C3494623
